Organism: Homo sapiens
Source: PathWhiz, Enrichment Map gene sets

Genes (14):
- CCNB1 (cyclin B1)
- BAX (BCL2 associated X, apoptosis regulator)
- APAF1 (apoptotic peptidase activating factor 1)
- GADD45B (growth arrest and DNA damage inducible beta)
- RB1 (RB transcriptional corepressor 1)
- PCNA (proliferating cell nuclear antigen)
- BCL2 (BCL2 apoptosis regulator)
- CDK4 (cyclin dependent kinase 4)
- CDK1 (cyclin dependent kinase 1)
- CDKN1A (cyclin dependent kinase inhibitor 1A)
- CCNE1 (cyclin E1)
- CCND1 (cyclin D1)
- CDK2 (cyclin dependent kinase 2)
- E2F1 (E2F transcription factor 1)

Pathway: P53 Signaling Pathway
Identifier: PW064774
